GGUCUGC
Homo sapiens, miEAA, miRBase Seed family mature

microRNAs (2):
hsa-miR-4527, hsa-miR-6503-5p
